# Distal deletion 10q syndrome

Organism: Homo sapiens
Source: Orphanet rare diseases and associated genes

Distal monosomy 10q is a chromosomal anomaly involving terminal deletion of the long arm of chromosome 10 and is characterized by facial dysmorphism, pre- and postnatal growth retardation, cardiac and genital anomalies, and developmental delay.

Associated genes (1):
- EBF3 (EBF transcription factor 3): role in the phenotype, PMID:35340043

Identifier: ORPHA:96148
Parent terms: is a Partial deletion of the long arm of chromosome 10 syndrome
